Prolactin signaling pathway
Rattus norvegicus, miEAA, KEGG mature

microRNAs (21):
rno-miR-24-3p, rno-miR-21-5p, rno-miR-322-5p, rno-miR-30c-1-3p, rno-miR-212-3p, rno-miR-19b-3p, rno-miR-146a-5p, rno-miR-17-5p, rno-miR-132-3p, rno-miR-34a-5p, rno-miR-98-5p, rno-miR-16-5p, rno-miR-26b-5p, rno-miR-124-3p, rno-miR-350, rno-let-7d-5p, rno-let-7a-5p, rno-miR-9a-5p, rno-miR-290, rno-miR-29a-3p, rno-miR-384-5p
